Organism: Pseudomonas aeruginosa PAO1
Source: Gene Ontology annotations
Aspect: biological process
Evidence codes: IEA electronic annotation

Genes annotated directly: involved in, IEA (7):
braB braZ PA0220 PA1485 PA2350 PA4757 PA5503

Further genes annotated to more specific terms (17):
ambA, arcD, braC, braD, braF, dctA, gltS, PA0119, PA1340, PA1977, PA2039, PA2916, PA4779, PA4910, PA4912, PA5249, PA5504

GO term: L-alpha-amino acid transmembrane transport
The directed movement of L-alpha-amino acid across a membrane by means of some agent such as a transporter or a pore.
Identifier: GO:1902475
Parent terms: is a amino acid transmembrane transport; is a L-amino acid transport; is a carboxylic acid transmembrane transport
Child terms with annotated genes: L-glutamate transmembrane transport (1); L-homoserine transmembrane transport (1); L-aspartate transmembrane transport (2); L-histidine transmembrane transport (1); L-cysteine transmembrane transport (4); L-valine transmembrane transport (8); L-leucine import across plasma membrane (2); L-glutamine import across plasma membrane (1); L-isoleucine import across plasma membrane (5); L-arginine transmembrane transport (1)
